Organism: Homo sapiens
Source: ChEA3 tissue library, osteoblast
Content: genes co-expressed with the factor in samples of this tissue

Co-expressed genes (300):
ITGAM, SPI1, GIMAP4, FGD3, CD300LF, JAML, OVOL2, CT45A5, CNGA2, IGKV4-1, RP11-167P22.5, RP11-234B24.5, RP11-98L5.4, SLC25A1P3, OTX2, SYK, OR6N2, IGLL1, SIGLEC7, MTCYBP15, SLC32A1, KCNC1, CD163, RP11-88I21.1, GAGE2E,
BARHL2, CCL14, CCR5, RP11-296L22.7, ANTXRLP1, CECR2, MAGEB1, GOT1L1, OR10G3, TBC1D3P7, MPPED1, DPYSL5, LYZ, IGLL5, UNC45B, CCL24, RP3-407E4.4, TLX3, MTCO1P54, KSR2, AQP2, AMBN, WDFY4, GAGE2A, CACNA1S,
FREM2, NOS2, MS4A7, ACTRT2, GUSBP10, RP11-388M20.7, SPTB, KRTAP12-2, MSRB1P1, PABPC1P13, IL10RA, AC144838.2, OR4K3, OR5D3, RP11-261B23.2, RP11-361M10.4, TRIM53BP, OTOG, FCGR2B, FEV, TRIM72, SRMP1, GHRHR, AOAH, CH17-248H7.3,
IGLV11-55, KCNK5, TPH1, RYR1, MUC2, AKAP8P1, PGLYRP2, SSTR3, OR56A4, TCP11X2, TIFAB, TUBBP5, FBN3, CENPL, ABCC8, CD84, RUFY4, ACTRT1, LCT, NXF2, LRRC37A9P, SBK1, WIZP1, TDRD15, HK3,
DDX39AP1, FOXN4, SEMA6B, SRARP, FXYD6P1, REXO1L12P, ADGRG5, ARHGAP11B, CST9L, MYH6, KRT18P67, PTAFR, KRT18P26, FOXN1, GABRB3, UGT8, TMC8, MECOM, SCN4A, CNTN1, RP11-12A20.6, PGCKA1, ASGR2, SPDEF, SLC29A4,
AC008069.2, ZNRF4, BPIFB1, TRGC1, SLC44A4, MFN2, SMARCC1, IGHE, TKTL1, SPAG6, CUX2, ADD2, CLSPN, CA15P2, MRC1, RAB11FIP4, TRIM43, CELA3A, DMP1, RNF125, CDH7, PDCD1, ZNF366, CR1, USP17L22,
MUC22, KLK3, LL0XNC01-16G2.1, TMEM145, MUC3A, MOBP, CTC-278L1.1, ZNF652P1, RP1L1, CD300E, SRCIN1, GGA2, NAT8B, MYO1G, IGSF9, TTLL8, CTAGE14P, APOL5, XRCC2, SPDYC, SUN5, AC079355.1, ONECUT1, USP17L11, GPX5,
MUC16, CD33, IGHV3OR16-13, AC105443.2, AC113618.2, AC134915.1, BMI1P1, CABP2, CH17-223I5.1, CT45A2, CT45A8, CTD-2343P13.1, ELL2P2, IGKV2-18, KRT8P30, KRTAP9-2, OBP2B, OR10AK1P, OR2B4P, OR2G1P, OR3A4P, OR4K16P, OR7G2, OR9G3P, PHOX2B,
POLR2LP1, RP11-19N8.6, RP11-419L9.1, RP11-5A11.1, RP11-75N20.2, RP4-800O15.3, RP6-29D12.2, SETP15, SPATA16, TRIM51EP, UBQLN1P1, ZNF70P1, ABC7-481722F1.1, ABC9-43961700F1.1, AC000111.4, AC004006.2, AC005034.2, AC005255.6, AC005626.3, AC007136.1, AC007568.1, AC009965.1, AC010095.6, AC010518.3, AC011233.2,
AC011513.3, AC011515.2, AC012497.2, AC016561.1, AC018693.5, AC068831.12, AC073143.1, AC073464.6, AC078899.4, AC078974.2, AC079776.6, AC087499.9, AC090955.5, AC092570.1, AC092646.1, AC093698.4, AC103563.7, AC104306.4, AC104389.32, AC104698.2, AC104843.4, AC114755.2, AC114973.1, AC117947.1, AC130464.1,
AC136352.1, AC136616.2, AC144838.3, ACTR3BP3, ADAM6, AF003529.2, AF146191.8, AF238378.7, AFM, AGGF1P4, AGGF1P7, AL133247.3, AL591704.7, AL591704.9, ANKRD26P2, AP000350.7, AP000351.4, AP000358.5, AP000563.2, AP000641.1, AP000648.6, AP003385.2, APOBEC1, APOBEC3AP1, ARHGAP42P3,
ARL2BPP1, ARL2BPP5, ARL2BPP7, ATP5MC1P1, ATP8A2P1, ACNATP, BCAS2P3, BIRC8, BMP15, BNIP3P31, BSPH1, BTF3P15, C1QBPP1, C1QL1P1, C2orf69P4, CARTPT, CATSPER4, CCNB1IP1P2, CCT4P1, CD24P2, CEACAM4, CEACAMP3, CH17-118O6.4, CH17-219N22.1, CH17-60O17.5

Transcription factor: IKZF1 (IKAROS family zinc finger 1)
